Organism: Homo sapiens
Source: Harmonizome dataset GeneSigDB Published Gene Signatures
Set type: PubMedID
Association: gene-PubMedID associations by PubMedID of publication reporting gene signature
Measurement: association by data aggregation

Genes (77):
- ABL1 (ABL proto-oncogene 1, non-receptor tyrosine kinase)
- ADCY3 (adenylate cyclase 3)
- ADGRF1 (adhesion G protein-coupled receptor F1)
- AGFG2 (ArfGAP with FG repeats 2)
- AGPS (alkylglycerone phosphate synthase)
- AIF1L (allograft inflammatory factor 1 like)
- ANTXR2 (ANTXR cell adhesion molecule 2)
- ATP10A (ATPase phospholipid transporting 10A (putative))
- BMPR1B (bone morphogenetic protein receptor type 1B)
- CADM1 (cell adhesion molecule 1)
- CASP10 (caspase 10)
- CCN3 (cellular communication network factor 3)
- CCND2 (cyclin D2)
- CD14 (CD14 molecule)
- CD99 (CD99 molecule (Xg blood group))
- CLEC2B (C-type lectin domain family 2 member B)
- CNN3 (calponin 3)
- CTDSPL (CTD small phosphatase like)
- DCTN4 (dynactin subunit 4)
- DNTT (DNA nucleotidylexotransferase)
- DUSP6 (dual specificity phosphatase 6)
- ECM1 (extracellular matrix protein 1)
- ENG (endoglin)
- FXYD5 (FXYD domain containing ion transport regulator 5)
- FYN (FYN proto-oncogene, Src family tyrosine kinase)
- GADD45A (growth arrest and DNA damage inducible alpha)
- GBP2 (guanylate binding protein 2)
- GIMAP5 (GTPase, IMAP family member 5)
- GLS (glutaminase)
- GPI (glucose-6-phosphate isomerase)
- GYPC (glycophorin C (Gerbich blood group))
- HPCAL1 (hippocalcin like 1)
- IFITM3 (interferon induced transmembrane protein 3)
- IFT38 (intraflagellar transport 38)
- IL18BP (interleukin 18 binding protein)
- INPP4B (inositol polyphosphate-4-phosphatase type II B)
- ITGAE (integrin subunit alpha E)
- JCHAIN (joining chain of multimeric IgA and IgM)
- JPH1 (junctophilin 1)
- LDLRAP1 (low density lipoprotein receptor adaptor protein 1)
- LIMD1 (LIM domain containing 1)
- LTBR (lymphotoxin beta receptor)
- MMP28 (matrix metallopeptidase 28)
- MUC4 (mucin 4, cell surface associated)
- MVP (major vault protein)
- MYO1B (myosin IB)
- NEAT1 (nuclear paraspeckle assembly transcript 1)
- NIBAN1 (niban apoptosis regulator 1)
- NPDC1 (neural proliferation, differentiation and control 1)
- NREP (neuronal regeneration related protein)
- NRP1 (neuropilin 1)
- OLFML2A (olfactomedin like 2A)
- OSBPL10 (oxysterol binding protein like 10)
- PIEZO1 (piezo type mechanosensitive ion channel component 1 (Er blood group))
- PON2 (paraoxonase 2)
- PPIP5K2 (diphosphoinositol pentakisphosphate kinase 2)
- PRX (periaxin)
- PSTPIP2 (proline-serine-threonine phosphatase interacting protein 2)
- RAB11A (RAB11A, member RAS oncogene family)
- RIPOR2 (RHO family interacting cell polarization regulator 2)
- RRBP1 (ribosome binding protein 1)
- SEMA6A (semaphorin 6A)
- SLC2A5 (solute carrier family 2 member 5)
- SLC45A3 (solute carrier family 45 member 3)
- SLC48A1 (solute carrier family 48 member 1)
- SNAP47 (synaptosome associated protein 47)
- SPARC (secreted protein acidic and cysteine rich)
- SPATS2L (spermatogenesis associated serine rich 2 like)
- ST3GAL5 (ST3 beta-galactoside alpha-2,3-sialyltransferase 5)
- STX3 (syntaxin 3)
- SUSD3 (sushi domain containing 3)
- TBX21 (T-box transcription factor 21)
- TMEM204 (transmembrane protein 204)
- TNFRSF1B (TNF receptor superfamily member 1B)
- TNIP1 (TNFAIP3 interacting protein 1)
- TSPAN15 (tetraspanin 15)
- TUBA4A (tubulin alpha 4a)

Gene list: 18410693-TableS9
Study: PMID:18410693
Link: http://genesigdb.org/genesigdb/signaturedetail.jsp?signatureId=18410693-TableS9
